Transcription factor: ZNF728 (zinc finger protein 728)
Species: Homo sapiens
Database: ChEA3 tissue library, fibroblast
Content: genes co-expressed with the factor in samples of this tissue

Co-expressed genes (300):
ABCF2P2, CTC-260E6.7, RP3-425C14.7, VN1R85P, CLCP1, MTCO3P35, HLA-DPA3, OR3D1P, PHB1P2, TAS2R6P, ZNF208, OR13K1P, RP5-1155K23.4, BNIP3P39, INPP5F, ATP6V0E1P3, RP11-72I2.1, RP11-927P21.12, CTB-31C7.3, ZNF729, ZNF676, RP11-520B13.8, SUMO2P2, RP6-149D17.1, KB-1907C4.2,
BNIP3P36, WFDC6, HLA-DPB2, MRPS18AP1, LEMD1, OR1C1, B3GALT5, AC010975.2, TAS2R3, RP11-255A11.4, MROH3P, FKBP1AP2, NR6A1, PGBD4P4, OR13G1, AIF1, CHD7, RP11-313J2.1, PEG3, RP11-294C11.9, H1-6, DGKK, AP000563.2, PROM1, POU2F1,
LIN28B, SLC2A3P1, HMGB1P23, ESRP1, DNAJA1P6, FAR2P2, AC109631.1, BEX2, STRBP, RP11-651K21.1, RP11-310E22.6, RP11-753E22.3, RP11-191H23.1, CKMT1A, TCEAL2, FAM241B, AIG1P1, PRELID3BP2, RP11-420K14.2, GABRP, RP11-287J9.1, RFX7, RASL11B, CLDN34, FNBP1L,
OR6X1, RPS15A, MYO3A, RP11-565H13.3, TDRP, PLCH1, TESMIN, ZNF462, RP11-15H20.8, ADAM22, NANOG, RP11-506H20.2, CBX5, PAICS, VWDE, SMIM24, CCND2, EIF4EBP2, OR2AO1P, NDUFB8P1, RBPMS2, SMARCC1, RP11-173M1.5, AC021876.4, TET1,
USP44, CCDC172, L1TD1, GGA2, SELENOV, AC005307.3, MREGP1, ADD2, KDM6A, RPL30, PSPC1, RP11-78F17.3, RP1-302D9.5, PVALB, GABRB2, MRPL22P1, RAB25, OR1AA1P, GPR19, SYT2, ALMS1, PREX2, RP11-5A11.2, ABC7-481722F1.1, TRIM24,
ZNF93, SRSF7, NKAIN1, RPS24P14, TAS2R60, RP1-154J13.3, WNK3, GABRB3, CTA-298G8.2, ZNF134, HMGB3, COX6B1P5, ENO1P2, CKMT1B, RP11-168P6.2, FABP6, RP5-916O11.3, RP11-138C24.2, JPH1, GRHL2, GABRQ, AK4, PLAAT1, RP11-434C1.5, CRISP2,
PHB1P13, EMX1, ACACA, RP11-255H23.2, SEPHS1, CTD-2339M3.1, RP11-29B11.5, ZBTB39, NASP, PAK1, TOX3, NME1P1, H1-1, PRSS42P, LRBA, TRIM71, RP11-214K3.5, RPL31P60, SEPTIN3, NELL2, RP11-365D9.1, ACVR2B, ADCY2, SPINT3, RYR2,
PCDH11X, DUSP16, MTND5P33, PHF21B, EPCAM, CUX2, BEND3, NDUFA3P1, CCDC141, DDX18, SYT6, STON2, RP11-118G23.4, RP11-1152B5.1, RP11-489M13.3, MAL2, RP11-35D5.4, AC104651.3, DUX4L31, RP11-185O21.1, AC005588.2, CTC-312O10.2, RPL17P35, PRSS48, CBL,
RP1-60G11.1, OR5AM1P, RP11-23J9.7, CCNJ, ADAD1, RP13-644M16.3, VN1R51P, MUC4, RP11-284L19.1, RBM12, HSD17B4, CRIPTO, CXCL1P1, HSPD1, TCEAL5, AP000889.2, AC022153.1, SNX18P3, H3P6, RP11-119H12.4, HMX2, RP5-1115A15.2, TICRR, MED14, NSD1,
KDM1A, MYO5C, RP11-119J18.1, RP11-420K14.3, OR5AW1P, NLRP2, IGF2BP1, GRID2, RP11-667M19.9, SLC7A3, RP3-406C18.2, PROSER1, ANAPC1, BEX5, KLHL4, RP11-107K17.2, RAPGEF5, RP11-400G3.3, FUBP1, FHDC1, CTD-2561J22.3, SLC16A9, TTC9, RMI2, MAT2A,
ZNF649, AC104058.1, LRRN1, AC007875.2, PRSS45P, HMX3, CSNK1G2P1, ZNF418, SHISAL2B, CNOT1, HCN4, KLHL3, NUCLEOLIN, ANP32A, PHLPP1, MTATP6P22, RBM11, GUCY2C, HOOK1, RP11-203L2.3, LRP8, KLKB1, PRKX, GRIP1, CALN1,
HTR7, ENTREP1, RP11-395I6.1, CECR2, PTPRZ1, ACAA2, ADGRV1, ZFP42, COBL, CTD-2266L18.1, GLT1D1, RP11-293G6__B.8, PNN, FGFR2, KLHL23, TJP1, FLT3, EPHX3, AFDN, PRRC2C, BNIP3P31, AIF1L, FAM169A, FGFBP3, SKP1P3
